COL11A2 (Homo sapiens): relations recorded in MSigDB transcription factor motif sets

COL11A2 has its expression controlled by ATP12A; EBF2; GTF3A; IRF7; LEF1; MAZ; MYOD1; NF1; NR1H3; OR5I1; PAX4; POU2F1; REL; RELA; RXRB; SMAD3; TCF3; TEAD1; TFCP2; VDR; VSX1; ZBTB14; ZEB1.